Pathway: Chlorcyclizine H1-Antihistamine Action
Species: Rattus norvegicus
Database: SMPDB, Enrichment Map gene sets
Identifier: SMP0058931
Note: members projected from human orthologs

Genes (7):
- Hrh1 (histamine receptor H 1)
- Prkcb (protein kinase C, beta)
- Nfkb1 (nuclear factor kappa B subunit 1)
- Gnaq (G protein subunit alpha q)
- Itpr1 (inositol 1,4,5-trisphosphate receptor, type 1)
- Gnb1 (G protein subunit beta 1)
- Plcb1 (phospholipase C beta 1)
